syndromic microphthalmia 11
Xenopus laevis, Alliance of Genome Resources disease annotations

A syndromic microphthalmia characterized by microphthalmia, cleft lip and palate, and agenesis of the corpus callosum that has material basis in homozygous or compound heterozygous mutation in VAX1 on chromosome 10q25.3.

Identifier: DOID:0111804
Synonyms: MCOPS11; VAX1-RELATED CONDITION
Parent terms: is a syndromic microphthalmia
Evidence codes: IEA electronic annotation

Associated genes (2):
- vax1.L (ventral anterior homeobox 1 L homeolog): implicated via orthology, IEA based on VAX1 (Hsa)
- vax1.S (ventral anterior homeobox 1 S homeolog): implicated via orthology, IEA based on VAX1 (Hsa)
